Organism: Danio rerio
Source: Alliance of Genome Resources disease annotations
Evidence codes: IEA electronic annotation

Associated genes (1):
- fzd4 (frizzled class receptor 4): implicated via orthology, IEA based on FZD4 (Hsa)

Disease: exudative vitreoretinopathy 1
An exudative vitreoretinopathy that has material basis in heterozygous mutation in the FZD4 gene on chromosome 11q14.2.
Identifier: DOID:0111412
Synonyms: Criswick-Schepens syndrome; EVR1; familial exudative vitreoretinopathy, autosomal dominant; FEVR, autosomal dominant; FZD4-RELATED DISORDERS
Parent terms: is a exudative vitreoretinopathy; is a autosomal dominant disease
